# mitochondrial electron transport, NADH to ubiquinone

Organism: Candidozyma auris
Source: Gene Ontology annotations
Aspect: biological process
Evidence codes: IEA electronic annotation

The transfer of electrons from NADH to ubiquinone that occurs during oxidative phosphorylation.

Genes annotated directly (2):
- B9J08_004091: acts upstream of or within, IEA
- B9J08_001433: acts upstream of or within, IEA

Identifier: GO:0006120
Synonyms: oxidative phosphorylation, NADH to ubiquinone
Parent terms: is a aerobic electron transport chain; part of mitochondrial ATP synthesis coupled electron transport
